# trans-Golgi network transport vesicle

Organism: Xenopus tropicalis
Source: Gene Ontology annotations
Aspect: cellular component
Evidence codes: IBA biological aspect of ancestor

A vesicle that mediates transport between the trans-Golgi network and other parts of the cell.

Genes annotated directly: is active in, IBA (10):
gopc, rab12, rab13, rab23, rab27a, rab27b, rab37, rab8a, rab8b, spg21

Further genes annotated to more specific terms (17):
cltb, ap1m2, synrg, slc18a3, ap1b1, aftph, clta, ap1s1, ap1m1, rassf10, ap1s3, ap1g2, cltc, ap2b1, ap1g1, ap1s2, cltcl1

Identifier: GO:0030140
Synonyms: TGN transport vesicle; trans-Golgi network constitutive secretory pathway transport vesicle
Parent terms: is a Golgi-associated vesicle; is a transport vesicle; is a clathrin-coated vesicle
Child terms with annotated genes: trans-Golgi network transport vesicle membrane (17)
